Epithelial cells, Inner cell
Mus musculus, singleCellBase

Papers: Cell Type-Specific Expression Analysis of the Inner Ear A Technical Report
Tissue: Inner cell

Markers, PMID 32579737 (1):
- Epcam (epithelial cell adhesion molecule)
